# nuclear speck

Organism: Aspergillus nidulans FGSC A4
Source: Gene Ontology annotations
Aspect: cellular component
Evidence codes: IBA biological aspect of ancestor

A discrete extra-nucleolar subnuclear domain, 20-50 in number, in which splicing factors are seen to be localized by immunofluorescence microscopy.

Genes annotated directly (2):
- ANIA_05802 (protein swoK): is active in, IBA
- ANIA_06681 (splicing factor u2af large subunit): is active in, IBA

Identifier: GO:0016607
Synonyms: nuclear speckle; nuclear speckles; splicing speckle
Parent terms: is a nuclear ribonucleoprotein granule
